Organism: Homo sapiens
Source: ChEA3 tissue library, urinary
Content: genes co-expressed with the factor in samples of this tissue

Co-expressed genes (300):
BRF1 PACS2 HEXD ANO8 EBF4 GIGYF1 GGA1 CDK10 CRTC1 PCED1A PPP2R3B SPPL2B TSC2 SIN3B PTOV1 ARHGAP33 MIB2 CYTH2 PLA2G4B GTF2IRD1 B4GALNT4 ZFTRAF1 ZNF444 MIER2 DMPK
SCNN1D PI4KAP2 MZF1 WASH2P CAPN10 GLI4 IFT140 PPP1R12C ULK1 SIX5 NPIPA1 EXD3 RHPN1 ADAMTS13 ACAP3 YJU2B ENDOV SGSM3 SYNGAP1 KCNN1 SH2B1 PLPPR3 DENND6B WASH6P TJAP1
BRAT1 MATCAP1 CDAN1 AGER KMT5C SSBP4 ATAT1 ATG4B AKAP8L C20orf96 TNFRSF25 CLASRP LPAR2 NTN5 UCKL1 FIZ1 SEMA4C ZSCAN1 WDR6 PLEKHG2 GS1-124K5.10 KNDC1 MAP2K7 SCX CACNB3
IRF3 SNRNP70 GPR173 SLC27A1 MAMDC4 CROCC ADGRL1 UBALD1 ASPSCR1 TSPOAP1 LRRC56 C1orf159 DMWD FBN3 PAX2 ZNF276 ARHGAP39 IZUMO4 EVL FHIP2B TBC1D17 BICRA PRR36 PCSK4 GABBR1
TCEA2 CCDC154 PNKP PRSS50 LRCH4 RFX1 MAGED4B CDH24 COL9A2 SEMA6C NCKAP5L CEP164 CCDC40 ZNF446 ZFPM1 RANBP3 EGFL8 HOXD9 TMEM175 RAB40C WASH3P NELFA MUTYH RGS12 CCNL2
ANKS3 INPPL1 BRICD5 LCAT CASP9 UNCX BAHCC1 FGF17 SPSB3 RHOT2 REC8 UNK SHC2 ZSCAN18 PABPN1 TMEM259 SRF SAMD11 PILRB ZNF316 TRIM45 MAPK8IP3 LENG8 BGLAP HDAC10
NLGN2 ALDH16A1 MED25 BTBD2 ADM5 LRRC4B TSNARE1 PABPC1L MLXIP SLC22A17 HOXC6 SHISA8 HOXB5 BRSK1 CTC-281F24.5 ATN1 TAF1C HOXC5 PCBP4 CHKB PTMS GAK PRRT2 ZNF692 TRPM5
ZNF385C HMG20B MEF2B CPSF1 FBRSL1 MAU2 OGFOD3 CC2D1A GNB3 PIANP CTXN1 C2CD4C TYK2 QTRT1 CEACAM19 MLLT1 MGRN1 MDK IP6K2 LUC7L PI4KAP1 FAAP20 CCDC24 MXD3 MEX3D
EFS NFATC4 AC009336.19 DCAF15 TBKBP1 CTD-2521M24.13 TNK2 RP11-793H13.10 YJEFN3 INTS15 DLG4 WASH7P CIC TCF7L1 TMEM8B HOXD10 MMP23B TMEM94 INTS11 KCNAB3 FAM171A2 DNM1 CNTROB EHMT2 MUS81
PLXNA3 DISP3 KLHL22 NARF MUM1 ANKRD11 FAM193B MRPS21P7 ZBTB48 SAXO4 HOXC4 ABCD4 TMEM91 SH3GLB2 DOT1L PCGF2 FO538757.1 TMEM240 TCF25 CDK5RAP3 HSD11B1L FOXRED1 CNTFR RP13-608F4.5 QRICH2
LEMD2 ZSWIM4 PKD1 SPACA6 IFT27 GET4 RABEP2 ECEL1 PLEKHG4B MYO15B RFNG CEP131 ADAMTS10 PPP6R2 HOOK2 ERF RP11-231C14.4 XAB2 SOX12 CBX8 MYO15A PDZD7 APBA3 MAN2C1 KB-1269D1.8
FAM53B SYMPK SLIT1 COL2A1 MEX3A NPHP4 MSI1 SMARCD3 WASHC1 FOXP4 UPF3A GOLGA2P7 PDCD7 AC138969.4 TBC1D3L IL11RA COL11A2 H2BW2 FAAP100 UNC5B VARS2 MEIS3 KDM2B MVB12A PIAS4

Transcription factor: ZNF517 (zinc finger protein 517)
